Organism: Rattus norvegicus
Source: Gene Ontology annotations
Aspect: biological process
Evidence codes: IEA electronic annotation; ISO sequence orthology

Genes annotated directly (4):
- Nckap1 (NCK-associated protein 1): acts upstream of or within, ISO
- Fgf8 (fibroblast growth factor 8): acts upstream of or within, ISO
- Mesp2 (mesoderm posterior bHLH transcription factor 2): acts upstream of or within, ISO | involved in, IEA
- Mesp1 (mesoderm posterior bHLH transcription factor 1): acts upstream of or within, ISO | involved in, IEA

Further genes annotated to more specific terms (3):
Tbxt, Epb41l5, Apela

GO term: mesodermal cell migration
The orderly movement of mesodermal cells from one site to another.
Identifier: GO:0008078
Synonyms: mesoderm cell migration
Parent terms: is a ameboidal-type cell migration
Child terms with annotated genes: mesoderm migration involved in gastrulation (3)
